Cell type: Capillary cell, Artery
Species: Homo sapiens
Database: CellMarker 2.0
Papers: Single-cell transcriptomics reveals the landscape of intra-tumoral heterogeneity and transcriptional activities of ECs in CC. Molecular therapy. Nucleic acids 2021 (PMID 33996252)
Tissue: Artery
Condition: normal

Marker genes (2):
- ARL15 (ARF like GTPase 15): experiment (PMID 33996252)
- IGFBP3 (insulin like growth factor binding protein 3): experiment (PMID 33996252)
